Disease: amelogenesis imperfecta hypomaturation type 2A5
Species: Homo sapiens
Database: Rat Genome Database disease ontology annotations
Description: An amelogenesis imperfecta that has material basis in homozygous mutation in the SLC24A4 gene on chromosome 14q32.
Identifier: DOID:0110063
Synonyms: AI2A5; amelogenesis imperfecta, hypomaturation type, IIA5; amelogenesis imperfecta type IIA5; SLC24A4-RELATED DISORDER
Parent terms: is a autosomal recessive disease; is a Amelogenesis Imperfecta Hypomaturation Type
Evidence codes: IAGP association of genotype and phenotype

Genes annotated directly (1):
- SLC24A4 (solute carrier family 24 member 4): IAGP from ClinVar; IAGP from OMIM; IAGP from ClinVar PMID:25741868; 1 more
